Fanconi anaemia nuclear complex
Rattus norvegicus, Gene Ontology annotations

A protein complex composed of the Fanconi anaemia (FA) proteins including A, C, E, G and F (FANCA-F). Functions in the activation of the downstream protein FANCD2 by monoubiquitylation, and is essential for protection against chromosome breakage.

Identifier: GO:0043240
Synonyms: FA complex; FA core complex; FA nuclear complex; Fanconi anaemia complex
Parent terms: is a nuclear protein-containing complex
Aspect: cellular component
Evidence codes: IBA biological aspect of ancestor; IEA electronic annotation; ISO sequence orthology; ISS sequence or structural similarity

Genes annotated directly (3):
- Cenpx (centromere protein X): part of, ISO
- Faap20 (FA core complex associated protein 20): part of, ISS; IBA; ISO
- Fancc (FA complementation group C): part of, IEA; ISS; IBA; ISO

Genes annotated directly: part of, IEA; ISO (4):
Faap100 Fancb Fancl Fancm

Genes annotated directly: part of, IEA; IBA; ISO (5):
- Faap24 (FA core complex associated protein 24)
- Fancf (FA complementation group F)
- Fanca (FA complementation group A)
- Fance (FA complementation group E)
- Fancg (FA complementation group G)
